Organism: Homo sapiens
Source: Orphanet rare diseases and associated genes

Associated genes (1):
- FLI1 (Fli-1 proto-oncogene, ETS transcription factor): part of a fusion gene, PMID:7506981 PMID:8644855

Disease: Peripheral primitive neuroectodermal tumor
A rare, aggressive, malignant, neoplastic disease characterized by a usually ill-defined, solid, multilobulated mass, frequently having necrosis, located on any site of the body (except the central nervous system), composed of small, round, poorly differentiated cells, with or without Homer-Wright rosettes, showing varying degrees of neuroectodermal differentiation. Manifestations are variable depending on location, with osteolytic destruction being common when arising from bone.
Identifier: ORPHA:370348
Parent terms: is a Bone sarcoma; is a Soft tissue sarcoma; is a Pediatric bone cancer; is a Pediatric soft tissue sarcoma
